Hoxa11 (homeobox A11)
Mus musculus, UniBind robust binding sites

Method: ChIP-seq peaks with a well-placed motif match, within 1000 bases of a transcription start site; from most of the collection's experiments

Genes with a site, most supported first (127):
Eya1, ENSMUSG00000102984, Gm28319, 9330175M20Rik, Gm28055, Gm17234, Gm29112, ENSMUSG00000093956, Gm26936, Dennd1b, Gm37423, Gm37655, Zbtb41, Dnm3os, Mir214, Gm47708, Grip1os2, Mir763, ENSMUSG00000112846, Gm36954, ENSMUSG00000101316, 8430419K02Rik, 9130213A22Rik, ENSMUSG00000095969, Hoxb8,
ENSMUSG00000065944, Rpl17-ps3, Gm48653, Gm24895, ENSMUSG00000097451, 3110009F21Rik, H4c11, H2bc8, H2ac8, H2bc7, H2ac7, H3c4, ENSMUSG00000105924, H2bc4, H2ac6, ENSMUSG00000088030, ENSMUSG00000104997, Atad2, Hoxc5, Mir615, Hoxc4, Hacd2, ENSMUSG00000116840, Gm37946, Lix1,
Pde9a, ENSMUSG00000092816, Gm26672, Pcdhga11, Tcf4, Gm50415, Tshz1, Malat1, Gm37376, Golga2, Swi5, C230014O12Rik, ENSMUSG00000084908, Nr6a1, Gm13490, Hoxd9, Gm28793, Gm13652, ENSMUSG00000100303, 3110099E03Rik, Zc3h8, ENSMUSG00000103881, Pkia, Ralyl, ENSMUSG00000102215,
ENSMUSG00000085702, Gm38197, Mynn, Mab21l1, Trim2, Gabpb2, Gm16740, H3c15, Gm43465, Gm43329, Arln, 4933405D12Rik, ENSMUSG00000074237, Gm36520, Gm567, Ctbs, Plekhf2, Stra6l, Gm11228, Gm12421, Mllt3, Gm12631, ENSMUSG00000070891, Ssbp3, Dhrs3,
ENSMUSG00000105864, Phox2b, Fzd10os, Fzd10, Gm10051, Mepce, Hoxa4, Hoxa7, Hoxa9, Mir196b, ENSMUSG00000088699, ENSMUSG00000108074, ENSMUSG00000108076, ENSMUSG00000108038, Lockd, Hspbp1, Gm44633, Fam168a, Dctn5, Palb2, Pagr1a, Pagr1b, Bnip3, Hand2, Hand2os1,
Gm35963, ENSMUSG00000090778
